# BTBD3

Organism: Homo sapiens
Source: miEAA, miRTarBase mature

microRNAs (87):
- hsa-miR-374a-5p
- hsa-miR-6499-3p
- hsa-miR-1227-3p
- hsa-miR-483-3p
- hsa-miR-5192
- hsa-miR-3668
- hsa-miR-194-3p
- hsa-miR-548ac
- hsa-miR-4446-5p
- hsa-miR-4276
- hsa-miR-152-3p
- hsa-miR-597-5p
- hsa-miR-369-3p
- hsa-miR-598-3p
- hsa-miR-130a-3p
- hsa-miR-148a-3p
- hsa-miR-5692c
- hsa-miR-4755-5p
- hsa-miR-4644
- hsa-miR-7155-3p
- hsa-miR-1253
- hsa-miR-3684
- hsa-miR-663b
- hsa-miR-5000-5p
- hsa-miR-3924
- hsa-miR-548z
- hsa-miR-4667-3p
- hsa-miR-3136-3p
- hsa-miR-5680
- hsa-miR-668-3p
- hsa-miR-548h-3p
- hsa-miR-548am-3p
- hsa-miR-3662
- hsa-miR-592
- hsa-miR-3119
- hsa-miR-148b-3p
- hsa-miR-26a-5p
- hsa-miR-3613-3p
- hsa-miR-4762-5p
- hsa-miR-181a-5p
- hsa-miR-548x-3p
- hsa-miR-181c-5p
- hsa-miR-19b-3p
- hsa-miR-301a-3p
- hsa-miR-454-3p
- hsa-miR-5197-3p
- hsa-miR-32-3p
- hsa-miR-548ae-3p
- hsa-miR-21-5p
- hsa-miR-6082
- hsa-miR-548aj-3p
- hsa-miR-185-5p
- hsa-miR-125b-5p
- hsa-miR-6502-3p
- hsa-miR-4678
- hsa-miR-1296-3p
- hsa-miR-98-5p
- hsa-miR-770-5p
- hsa-miR-6509-5p
- hsa-miR-24-3p
- hsa-miR-548aa
- hsa-miR-3674
- hsa-miR-5006-3p
- hsa-miR-4450
- hsa-miR-491-5p
- hsa-miR-1470
- hsa-miR-548ap-3p
- hsa-miR-944
- hsa-miR-548d-3p
- hsa-miR-331-5p
- hsa-miR-3666
- hsa-miR-548ah-3p
- hsa-miR-301b-3p
- hsa-miR-4699-3p
- hsa-miR-3163
- hsa-miR-3121-5p
- hsa-miR-374b-5p
- hsa-miR-130b-3p
- hsa-miR-4306
- hsa-miR-548j-3p
- hsa-miR-548bb-3p
- hsa-miR-5582-5p
- hsa-miR-7852-3p
- hsa-miR-548aq-3p
- hsa-miR-548t-3p
- hsa-miR-5692b
- hsa-miR-4295
